microRNA set: negative regulation of inflammatory response to wounding (GO:0106015)
Species: Rattus norvegicus
Database: miEAA, GO Annotations indirect mature

microRNAs (3):
rno-miR-124-3p, rno-miR-17-5p, rno-miR-98-5p
